Organism: Rattus norvegicus
Source: Gene Ontology annotations
Aspect: molecular function
Evidence codes: IBA biological aspect of ancestor; IDA direct assay; IEA electronic annotation; ISO sequence orthology; NAS non-traceable author statement; TAS traceable author statement

Genes annotated directly (13):
- Acsm4 (acyl-CoA synthetase medium-chain family member 4): enables, NAS PMID:12709059
- Or5d18 (olfactory receptor family 5 subfamily D member 18): enables, IEA
- Or4e2 (olfactory receptor family 4 subfamily E member 5): enables, IBA; IEA; ISO
- Obp2a: enables, ISO
- Obp3 (alpha-2u globulin PGCL4): enables, IDA PMID:11473933; IBA
- LOC108348181 (odorant-binding protein-like): enables, IDA PMID:3388043; IBA
- Gucy2d (guanylate cyclase 2D): enables, ISO
- Mup4 (major urinary protein 4): enables, TAS PMID:11058763
- Or2c1 (olfactory receptor family 2 subfamily C member 1): enables, IEA; ISO
- Or5ar1 (olfactory receptor family 5 subfamily AR member 1): enables, IEA; ISO
- Bpifb3 (BPI fold containing family B, member 3): enables, NAS PMID:1915264
- Or5an1 (olfactory receptor family 5 subfamily AN member 1): enables, ISO
- Obp1f: enables, IDA PMID:3388043; IBA

Genes annotated directly: enables, IBA (17):
- Or10j2 (olfactory receptor family 10 subfamily J member 2)
- Csprs (component of Sp100-rs)
- Pbsn (probasin)
- Or10k2 (olfactory receptor family 10 subfamily K member 2)
- Or10j3b (olfactory receptor family 10 subfamily J member 3B)
- Or6k8 (olfactory receptor family 6 subfamily K member 8)
- Or12d2b (olfactory receptor family 12 subfamily D member 2B)
- Or1r1 (olfactory receptor family 1 subfamily R member 1)
- Olr1585 (olfactory receptor 1585)
- Or12j2b (olfactory receptor family 12 subfamily J member 2B)
- Or12d17 (olfactory receptor family 12 subfamily D member 17)
- Mup4l1 (major urinary protein 4 like 1)
- Or12d2c (olfactory receptor family 12 subfamily D member 2C)
- Paepl1 (progestagen associated endometrial protein like 1)
- Or10aa3 (olfactory receptor family 10 subfamily AA member 3)
- Or12j4 (olfactory receptor family 12 subfamily J member 4)
- Or4e1 (olfactory receptor family 4 subfamily E member 2)

Further genes annotated to more specific terms (50):
Vom1r1, Vom1r10, Vom1r100, Vom1r101, Vom1r102, Vom1r103, Vom1r106, Vom1r107, Vom1r108, Vom1r11, Vom1r112, Vom1r113, Vom1r114, Vom1r15, Vom1r17, Vom1r2-ps1, Vom1r21, Vom1r22, Vom1r29, Vom1r31, Vom1r37, Vom1r38, Vom1r47, Vom1r55, Vom1r57,
Vom1r58, Vom1r6, Vom1r60, Vom1r61, Vom1r62, Vom1r66, Vom1r7, Vom1r71, Vom1r72, Vom1r73, Vom1r74, Vom1r75, Vom1r76, Vom1r84, Vom1r87, Vom1r88, Vom1r89, Vom1r90, Vom1r92, Vom1r93, Vom1r94, Vom1r95, Vom1r96, Vom1r97, Vom1r98

GO term: odorant binding
Binding to an odorant, any substance capable of stimulating the sense of smell.
Identifier: GO:0005549
Parent terms: is a binding
Child terms with annotated genes: pheromone binding (51)
